GO term: I-kappaB/NF-kappaB complex
Species: Macaca mulatta
Database: Gene Ontology annotations
Description: A protein complex containing an inhibitory-kappaB (I-kappaB/IKB) protein and one or more copies of an NF-kappaB protein. In the resting state, NF-kappaB dimers are bound to I-kappaB proteins, sequestering NF-kappaB in the cytoplasm.
Identifier: GO:0033256
Parent terms: is a intracellular protein-containing complex
Child terms with annotated genes: Bcl3/NF-kappaB2 complex (1)
Aspect: cellular component
Evidence codes: IEA electronic annotation

Genes annotated directly: part of, IEA (4):
NFKB2, LOC714689, NFKB1, NFKBIA

Further genes annotated to more specific terms (1):
BCL3
